# Negative Regulation of Cell Projection Organization (GO:0031345)

Organism: Homo sapiens
Source: Enrichr library GO Biological Process 2026
Set type: genes annotated to a Gene Ontology biological process
Resource: http://www.geneontology.org/

Genes (53):
ACP4, ADCY6, APOE, APP, BAG5, BCL11A, CBFA2T2, CIB1, CRMP1, DCC, DENND5A, DPYSL3, DPYSL5, EFNB2, EPHA4, FKBP4, FYN, GAK, GFI1, GORASP1, GRIN2B, HDAC2, ITM2C, KANK1, LPAR1,
MAG, MINAR1, MT3, MYLIP, PAQR3, PRAG1, PRNP, PTEN, PTPN9, PTPRO, PTPRS, RAB29, RAPGEF2, RTN4R, RTN4RL1, RTN4RL2, SEMA3A, SPOCK1, SPRY2, SPRY3, STMN2, STMN3, STX1B, TRPV4, TSKU,
WNT3A, YWHAH, ZNF365
